Organism: Sus scrofa
Source: Gene Ontology annotations
Aspect: biological process
Evidence codes: IEA electronic annotation

Genes annotated directly: involved in, IEA (4):
- GDF2 (growth differentiation factor 2)
- ATOH8 (atonal bHLH transcription factor 8)
- BMP6 (bone morphogenetic protein 6)
- TMEM100 (transmembrane protein 100)

GO term: positive regulation of endothelial cell differentiation
Any process that activates or increases the frequency, rate or extent of endothelial cell differentiation.
Identifier: GO:0045603
Synonyms: up regulation of endothelial cell differentiation; up-regulation of endothelial cell differentiation; upregulation of endothelial cell differentiation
Parent terms: is a positive regulation of epithelial cell differentiation; is a regulation of endothelial cell differentiation
Regulates: positively regulates endothelial cell differentiation
